Organism: Homo sapiens
Source: Enrichr library ARCHS4 TFs Coexp
Set type: genes whose expression correlates most with the named gene across public RNA-seq samples
Resource: http://amp.pharm.mssm.edu/archs4

Genes (299):
VPS51, COMMD7, FOS, TRADD, SLC8B1, IKZF1, TSPAN32, HSH2D, PRKCH, VAMP8, SNX20, SRSF9, NFATC1, RNF166, LAGE3, TP53I13, SPG21, FLI1, IRF5, CCDC85B, FAM117A, RGS14, KRT18P41, STAT5A, FXYD5,
HSD17B8, S1PR4, SLC39A3, RSAD1, NOP53, HDAC10, AGPAT2, TMIGD2, NRROS, CD37, TNFAIP3, LAPTM5, GATA2, CD82, ST8SIA6, DENND1C, CYBA, RASGRP2, DUT, DND1P1, ARPC1B, FAM30B, THOC6, INPP5D, SYK,
SLC22A16, DUS3L, GLI4, PBXIP1, TRAF3IP3, RGS19, RP11-420K14.2, FERMT3, SYTL1, HOXA9, NENF, CXCR4, CTD-3092A11.1, SLC17A9, MFNG, CARD9, RAB37, GPSM3, PTPN7, UCP2, ZNF837, HERC3, SPINK2, ARRDC2, CBFA2T3,
TMEM220, ARHGAP30, WIPF1, SIPA1, SPSB3, HOXA7, MAP4K2, DGLUCY, TMEM204, HHEX, DUSP1, SCARF1, CALHM6, RHOH, STAG3L3, AC241585.1, CERKL, TRAPPC6A, P2RX1, ASB13, GTF3A, IL12RB2, NFE2, ARHGAP25, RAC2,
PRSS57, AIF1, BTG1, LYSMD2, GMFG, NAPRT, ARHGEF1, CHST13, COMT, PXMP2, ARMC5, ICAM3, TMC8, CYTH1, JAK3, SEPTIN1, ICAM2, TBC1D10C, ZFP36, CD244, CHKB, RARRES2P2, P2RY8, SCRN2, IL16,
ELMO1, KLF2, AP1G2, PHKA1P1, LCP2, CD6, EIF4EBP3, PLD4, ME3, TTC24, CD53, DOK3, MAP4K1, FES, BST2, LKAAEAR1, PPP1R35, CD164, PNRC1, PTPRCAP, PPM1D, MRTFA, ARMH1, TRAPPC5, FPGS,
AC104451.2, MYB, SCAND1, GNA15, CTSW, C16orf54, CYTL1, ACAP1, IGHJ2P, GPR146, ORAI3, ARHGDIB, HPS1, SCAMP2, MPG, CLEC11A, CNPPD1, SH2D3C, IQGAP2, MPL, C11orf21, RPL3, NKX2-3, CD34, LRRC63,
DPP7, FLT3, AKAP17A, ZAP70, SRSF5, PDLIM2, UBA7, GSTK1, INKA1, LRRFIP1, SDR39U1, RNPC3, C1QTNF4, NHLRC1, CDK6, MSRB3, ETS2, GAPT, PIM3, AC010970.2, UNC13D, BTN3A1, NHERF1, ITGA4, TRIM14,
CAT, PER1, PMS2P6, C3orf80, TSC22D3, NCKAP1L, B3GNT8, NRIP1, ARHGAP45, SERPINB1, SPNS3, LYL1, TRABD, TBC1D3E, MBOAT7, CNTRL, PRAM1, MRPL16, CNPY3, MRPL57, MACROH2A1, PARVG, PRR5, RASAL3, EMID1,
HMG20B, CD74, DEF6, SELL, TALDO1, CRYGD, ACSS1, STING1, SHKBP1, LMO2, IDH2, ULK3, PRKCQ, N4BP2L1, PTPN6, LINGO3, RPS3, GUCY1A1, PSMB10, RAB8A, ICAM4, KCNAB2, IL27RA, LIMD2, CTBP2P6,
TXNIP, TMC6, EGFL7, GSDMD, RASSF1, HLA-E, TMEM160, XBP1, CPXM1, RGL4, RNASET2, ARID5A, RNF126, RP11-673E1.3, SH3TC1, LAIR1, SASH3, PYCARD, JUNB, KCNA3, FAM30C, PHYKPL, AVPR1B, GRAP, REC8,
APBB1IP, SEPTIN6, HLA-DRB1, LAT2, MAF1, RIN3, ERG, NLRC5, ALDH16A1, ARHGAP4, RCSD1, IGHJ1, ARL6IP4, ORAI1, XKR8, RASSF5, NR1H2, RNF220, PIK3IP1, CGREF1, TESPA1, IGHJ3, ECEL1P1, ABHD17AP6

Gene set: ZFP36L2 human tf ARCHS4 coexpression
